GO term: organic acid transport
Species: Mus musculus
Database: Gene Ontology annotations
Description: The directed movement of organic acids, any acidic compound containing carbon in covalent linkage, into, out of or within a cell, or between cells, by means of some agent such as a transporter or pore.
Identifier: GO:0015849
Parent terms: is a transport
Child terms with annotated genes: alkanesulfonate transmembrane transport (8); carboxylic acid transport (327)
Aspect: biological process
Further genes annotated only to more specific terms: 326
Evidence codes: IEA electronic annotation; ISO sequence orthology

Genes annotated directly (2):
- Slc16a6 (solute carrier family 16 (monocarboxylic acid transporters), member 6): involved in, IEA
- Fxyd1 (FXYD domain-containing ion transport regulator 1): involved in, ISO
